GO term: sulfur compound biosynthetic process
Species: Arabidopsis thaliana
Database: Gene Ontology annotations
Description: The chemical reactions and pathways resulting in the formation of compounds that contain sulfur, such as the amino acids methionine and cysteine or the tripeptide glutathione.
Identifier: GO:0044272
Synonyms: sulfur compound anabolism; sulfur compound biosynthesis; sulfur compound formation; sulfur compound synthesis
Parent terms: is a sulfur compound metabolic process; is a biosynthetic process
Child terms with annotated genes: sulfur amino acid biosynthetic process (31); S-adenosylmethionine biosynthetic process (4); glutathione biosynthetic process (2); biotin biosynthetic process (4); lipoate biosynthetic process (2); camalexin biosynthetic process (15); coenzyme A biosynthetic process (14); S-glycoside biosynthetic process (39); thiamine-containing compound biosynthetic process (9); sulfolipid biosynthetic process (3); thiazole biosynthetic process (1); hydrogen sulfide biosynthetic process (8); acyl-CoA biosynthetic process (24)
Aspect: biological process
Evidence codes: IEA electronic annotation

Genes annotated directly: involved in, IEA (4):
- CYP79A2 (phenylalanine N-monooxygenase-like protein)
- CYP79B2 (cytochrome P450, family 79, subfamily B, polypeptide 2)
- CYP79B3 (cytochrome P450, family 79, subfamily B, polypeptide 3)
- CYP79C2 (cytochrome p450 79c2)

Further genes annotated to more specific terms (149):
HMT-1, WRKY70, MKK9, FMO GS-OX5, ATR1, MAB1, MTO3, CYP79F2, CS26, AT4G29530, TH1, CYSC1, MAM1, OASB, AT5G32470, NUDT11, BAT5, SERAT3;2, SQD2, PANK2, MYB34, SQD1, APS3, AT5G44585, FMO GS-OX3,
AT3G24030, PDH-E1 BETA, GSH2, AT1G54220, AT5G08415, accD, WRKY33, LTA2, NAC042, ACLA-3, NUDT22, OASC, MYC2, HMT3, ACLB-1, OASA2, BIO1, IMD1, AT1G50110, BIOF, IPMI2, UGT74B1, ROC4, SAM-2, SERAT1;1,
GSH1, GSTU4, IQD1, LIP1, CYP71A12, ACC2, AK-HSDH II, HSK, AT4G08850, SAM1, ATSERAT3;1, CAC3, APK3, ACOS5, GGP1, TPK1, ACS, THI1, APK4, SOT16, COAB, WES1, IMS2, CYSD1, MTO1,
UGP3, MTHFR2, MS2, BCAT4, AT2G25450, PANK1, AT3G13930, DES1, COAD, HAL3A, ATB' GAMMA, CBL, AT2G17340, AKN2, IPMI1, ATCOAE, BZO1, EMB3003, CYP83B1, ACC1, APS4, FMO GS-OX4, ACLB-2, NUDX15, SERAT2;1,
TPK2, APS1, MTHFR1, AT1G12130, SOT18, APS2, E1 ALPHA, AT1G12160, MAT3, HMT2, THIC, AT3G16990, IIL1, CYP71A13, PAD3, ATHAL3B, LTA3, OASA1, AT1G55880, ACLA-1, AT1G33320, CYP81F2, CYP83A1, SERAT2;2, CYP79F1,
POP2, AT5G02080, BIO2, MPK6, SOT17, LPD1, CYSD2, AT2G43090, AK-HSDH I, IAR4, AT2G34590, APK, MS3, AT2G17320, MYB51, FMO GS-OX2, IGMT5, ATMS1, AT4G35360, PDH-E1 ALPHA, CAC2, MPK3, SUR1, ACLA-2
